Organism: Canis lupus familiaris
Source: Gene Ontology annotations
Aspect: molecular function
Evidence codes: IEA electronic annotation

Genes annotated directly (2):
- CHMP2A (charged multivesicular body protein 2A): enables, IEA
- CHMP3 (charged multivesicular body protein 3): enables, IEA

GO term: membrane bending activity
The activity of bending or deforming a membrane. This activity can occur by multiple mechanisms including the insertion amphipathic domains into one or both leaflets.
Identifier: GO:0180020
Parent terms: is a molecular_function
